Disease: hereditary spastic paraplegia 15
Species: Xenopus laevis
Database: Alliance of Genome Resources disease annotations
Description: A hereditary spastic paraplegia that has material basis in mutation in the ZFYVE26 gene on chromosome 14q24.1.
Identifier: DOID:0110768
Synonyms: autosomal recessive spastic paraplegia 15; autosomal recessive spastic paraplegia type 15; hereditary spastic paraparesis type 15; Kjellin syndrome; recessive spastic paraplegia with retinal degeneration; spastic paraplegia 15
Parent terms: is a autosomal recessive disease; is a hereditary spastic paraplegia; is a retinal degeneration
Evidence codes: IEA electronic annotation

Associated genes (1):
- zfyve26.L (zinc finger FYVE-type containing 26 L homeolog): implicated via orthology, IEA based on ZFYVE26 (Hsa)
